Organism: Homo sapiens
Source: Enrichr library MAGMA Drugs and Diseases
Set type: genes mapped to variants associated with a trait
Resource: https://github.com/nybell/drugsets/tree/main/DATA/GENESETS

Genes (41):
GNAQ, TSC2, PIK3R1, BRAF, ERBB2, RPTOR, RB1, PIK3CA, VHL, MPL, FKBP1A, PTEN, KDM5C, FLCN, NOTCH1, TSC1, ATM, GNA11, NF2, FGFR4, CYP3A5, CTNNB1, BRCA1, AKT2, ESR2,
AR, PBRM1, STK11, EGFR, BRCA2, RET, MTOR, ESR1, NF1, KRAS, HRAS, NRAS, ABCB1, AKT3, BAP1, AKT1

Set: Neuroendocrine Tumors Of Pancreatic Origin PNET
